Gene set: recurrence; venous thromboembolism
Species: Homo sapiens
Database: Harmonizome dataset GAD Gene-Disease Associations
Description: disease cluster belonging to disease group cardiovascular (Genetic Association Database)
Set type: disease
Association: gene-disease associations curated from genetic association studies
Measurement: genetic association by data aggregation from genome-wide association and other genetic association studies

Genes (58):
- ACE (angiotensin I converting enzyme)
- ADD1 (adducin 1)
- ADRB2 (adrenoceptor beta 2)
- ADRB3 (adrenoceptor beta 3)
- AGT (angiotensinogen)
- AGTR1 (angiotensin II receptor type 1)
- APOA4 (apolipoprotein A4)
- APOB (apolipoprotein B)
- APOC3 (apolipoprotein C3)
- APOE (apolipoprotein E)
- C3 (complement C3)
- C5 (complement C5)
- CCL11 (C-C motif chemokine ligand 11)
- CCR2 (C-C motif chemokine receptor 2)
- CCR5 (C-C motif chemokine receptor 5)
- CD14 (CD14 molecule)
- CETP (cholesteryl ester transfer protein)
- CSF2 (colony stimulating factor 2)
- CTLA4 (cytotoxic T-lymphocyte associated protein 4)
- CXCL12 (C-X-C motif chemokine ligand 12)
- F2 (coagulation factor II, thrombin)
- F5 (coagulation factor V)
- F7 (coagulation factor VII)
- GC (GC vitamin D binding protein)
- GNB3 (G protein subunit beta 3)
- ICAM1 (intercellular adhesion molecule 1)
- IL13 (interleukin 13)
- IL1A (interleukin 1 alpha)
- IL1B (interleukin 1 beta)
- IL4 (interleukin 4)
- IL4R (interleukin 4 receptor)
- IL5RA (interleukin 5 receptor subunit alpha)
- IL6 (interleukin 6)
- IL9 (interleukin 9)
- ITGA2 (integrin subunit alpha 2)
- ITGB3 (integrin subunit beta 3)
- LDLR (low density lipoprotein receptor)
- LIPC (lipase C, hepatic type)
- LPA (lipoprotein(a))
- LTA (lymphotoxin alpha)
- LTC4S (leukotriene C4 synthase)
- MMP3 (matrix metallopeptidase 3)
- MTHFR (methylenetetrahydrofolate reductase)
- NOS2 (nitric oxide synthase 2)
- NOS3 (nitric oxide synthase 3)
- NPPA (natriuretic peptide A)
- PON1 (paraoxonase 1)
- PON2 (paraoxonase 2)
- PPARG (peroxisome proliferator activated receptor gamma)
- SCGB1A1 (secretoglobin family 1A member 1)
- SCNN1A (sodium channel epithelial 1 subunit alpha)
- SELE (selectin E)
- SELP (selectin P)
- SERPINE1 (serpin family E member 1)
- TCF7 (transcription factor 7)
- TGFB1 (transforming growth factor beta 1)
- TNF (tumor necrosis factor)
- VDR (vitamin D receptor)
